Gene set: MP_DECREASED_URINE_PH
Species: Mus musculus
Database: MSigDB 2026.2.Mm, Mammalian Phenotype Ontology
Description: increased urine acidity
Exact source: MP:0009350

Members (12):
Umod, Trpv5, Slc4a4, Atp6v0a4, Cldn16, Clcn5, Mocos, Slc26a4, Oxgr1, Slc2a9, Kctd1, Agtrap
